Organism: Sus scrofa
Source: Gene Ontology annotations
Aspect: molecular function
Evidence codes: IBA biological aspect of ancestor; IEA electronic annotation

Genes annotated directly: enables, IBA (12):
ANXA1, ANXA10, ANXA13, ANXA2, ANXA4, ANXA8, GSDMA, GSDMB, HAVCR1, LOC100151870, LOC102165484, MFGE8

Genes annotated directly: enables, IEA (21):
- ADGRB1 (adhesion G protein-coupled receptor B1)
- APPL2 (adaptor protein, phosphotyrosine interacting with PH domain and leucine zipper 2)
- AXL (AXL receptor tyrosine kinase)
- C1QA (complement C1q A chain)
- C1QC (complement C1q C chain)
- CAVIN2 (caveolae associated protein 2)
- CPNE1 (copine 1)
- GAS6 (growth arrest specific 6)
- GRAMD1B (GRAM domain containing 1B)
- HSPA8 (heat shock protein family A (Hsp70) member 8)
- MARK1 (microtubule affinity regulating kinase 1)
- OSBPL10 (oxysterol binding protein like 10)
- OSBPL5 (oxysterol binding protein like 5)
- OSBPL8 (oxysterol binding protein like 8)
- RS1 (retinoschisin 1)
- SYT5 (synaptotagmin 5)
- SYT9 (synaptotagmin 9)
- THBS1 (thrombospondin 1)
- TLN1 (talin 1)
- TREM2 (triggering receptor expressed on myeloid cells 2)
- TRIM72 (tripartite motif containing 72)

Genes annotated directly: enables, IBA; IEA (5):
GSDMD, ANXA9, KLHL17, TIMD4, ANXA5

GO term: phosphatidylserine binding
Binding to phosphatidylserine, a class of glycophospholipids in which a phosphatidyl group is esterified to the hydroxyl group of L-serine.
Identifier: GO:0001786
Parent terms: is a phospholipid binding; is a anion binding; is a modified amino acid binding
